Organism: Gallus gallus
Source: Gene Ontology annotations
Aspect: biological process
Evidence codes: IBA biological aspect of ancestor

Genes annotated directly: involved in, IBA (12):
IFNKL1, LOC768614, IFNW1, IFNA3, LOC121106526, A0A8V0Y5L9, A0A8V0Y5K4, LOC100858177, A0A8V0YIF6, CD244, A0A8V0YIQ0, LOC776018

GO term: natural killer cell activation involved in immune response
The change in morphology and behavior of a natural killer cell resulting from exposure a cytokine, chemokine, cellular ligand, or soluble factor, leading to the initiation or perpetuation of an immune response.
Identifier: GO:0002323
Parent terms: is a lymphocyte activation involved in immune response; is a natural killer cell activation; part of innate immune response
